RAC1 signaling pathway
Mus musculus, NCI-Nature Pathway Interaction Database, Enrichment Map gene sets

Note: members projected from human orthologs

Genes (54):
Map3k1, Arhgdia, Map2k3, Map2k4, Pak1, Arpc5, Cfl1, Cyfip2, Pip5k1b, Arpc4, Nckap1, Brk1, Crk, Arhgap5, Baiap2, Actr2, Bcar1, Pak2, Ctnnb1, Actr3, Cyba, Ncf1, Ctnna1, Racgap1, Rac1,
Mapk14, Arpc2, Mapk9, Pip5k1a, Nox1, Iqgap3, Mapk8, Ncf2, Jun, Cdh1, Arpc1b, Atf2, Arpc3, Limk1, Iqgap1, Abi1, Map2k6, Map2k7, Map3k11, Abi2, Cybb, Plcb2, Wasf1, Stat5a, Noxo1,
Stat3, Noxa1, Pip5k1c, Wasf2
